# cellular macromolecule biosynthetic process

Organism: Homo sapiens
Source: Harmonizome dataset GO Biological Process Annotations 2015
Set type: biological process

The chemical reactions and pathways resulting in the formation of a macromolecule, any molecule of high relative molecular mass, the structure of which essentially comprises the multiple repetition of units derived, actually or conceptually, from molecules of low relative molecular mass, carried out by individual cells. (Gene Ontology, GO_0034645)

Genes (2815):
ZNF138, NFYB, NFATC1, SHOX, ATP7A, RPL31, ATOH1, DLX5, PRDM2, KCNIP3, SS18, ZNF718, RPL41, ELL, KAT7, HR, TP73, MRPL46, LRPPRC, BARHL1, SSR1, RPL37, APOBEC1, HDAC9, SRP54,
PRDM5, RPL7, ZBTB9, B3GNT8, PITX3, GTF2H3, SUZ12, NFE2L1, TCEANC, MRPL51, KCTD1, PTCD3, TBX1, ZNF543, TAF9, ETS2, CCNT2, ZNF260, UCHL5, TEP1, ZNF519, EBF2, ZNF14, GLI1, DNMT1,
MCM3AP, ZNF267, ABRA, HAS1, MAP3K9, AGO1, POLH, PAX7, A4GNT, MRPL16, TADA2B, OLIG1, BAZ1A, ASF1A, EEF2, GLIS3, RBM8A, TSFM, TFB1M, ZSCAN30, KHSRP, ZNF768, RFC4, CASP8AP2, HES7,
HOXD1, EIF2B5, ETV6, SETD7, HES2, GTF3A, SNX3, CCNL1, FOXD3, FEZF1, VAX2, ZNF486, RPAP2, NR2F2, L3MBTL2, PNRC1, LSM10, SCRT1, EIF5B, CEBPB, RAX, IVNS1ABP, ELOA, SIX3, TADA1,
FOXQ1, ZNF692, MTERF4, RBBP7, PRDM1, KCTD13, LBH, BRF2, ZNF195, SSBP1, PRKAA2, ITGB1BP1, ETF1, ZBTB8A, ZNF574, KDM8, DDX1, TCF24, NPAS2, HNRNPDL, MORF4L1, INO80D, SS18L1, PRIMPOL, KLF2,
ZIM2, RPS3, PAXIP1, CPSF3, FOXO4, GTF2E1, CCNT1, EHF, TLE4, SUPT7L, VGLL1, POLM, MSX1, THRB, ZNF746, JMJD1C, MTERF1, ID2, RBBP4, ZXDC, FEN1, ZNF823, ZNF485, TBP, ASH2L,
ALYREF, CEBPE, ID4, ZMYND11, DPF3, MRPL30, TYMP, FOXS1, FOXF1, SKIL, EID3, BIRC5, IRF6, RO60, SEC14L2, MEF2C, ASMT, PAX5, BAHD1, LITAF, SIM1, CBX8, POLE2, SNRPB, ZSCAN5B,
TGIF1, KAT8, VAX1, MAK, POLR3H, ZMIZ2, KLF6, WAC, SMAD9, WWC1, EIF4B, ZNF77, CNOT11, PTPN14, STAT2, ZNF316, MAFB, DDOST, FOXE1, SLBP, GTF2IRD1, ERG, ZNF277, ZFP92, ZNF557,
SKOR1, FOXN1, SIX5, ZNF345, PATZ1, HOXA11, ATF4, ABT1, LYL1, PAF1, SMAD1, PAWR, SALL2, FOXA3, EBF3, DPF1, HSF2, PPARD, RAD17, MSGN1, CCNH, ZNF324B, SMAD7, ZNF654, PDGFB,
FERD3L, RIPPLY1, ZNF714, KMT2C, ZNF266, MRPS25, ZNF286B, NOA1, HES5, WTIP, ELP6, EIF3I, KDM5A, RPL39, ZNF257, SKI, ADRA2A, ZBTB44, BHLHA15, HIF1A, MYOG, CXXC1, ZNF780A, SRPRA, EIF3G,
INHBA, TCP10L, RIOX2, ELF5, ZFP57, EIF2S1, ACTL6B, ZNF518A, REV1, PRKAG3, EIF3J, BRMS1L, NEXMIF, TOP1, MYT1L, DMRT2, SRFBP1, ELOA2, MYB, RPS12, POU6F1, SPZ1, RPL23, EPC2, HHEX,
BACH2, ZBTB32, ZSCAN26, PINX1, E2F7, E4F1, ZNF24, FOSL2, RGS12, ZNF212, PRAME, DPPA2, STAT6, TCEAL4, SATB2, ILF2, SOX9, PHKG2, EZH2, MAFK, POLE3, ZMIZ1, ZNF761, HOXA2, RPLP0,
COMMD1, MRPL35, ZNF649, POLE, FOXI3, ZNF18, KLF7, LHX6, ITGB3BP, MRPL23, CREB5, EAF1, RPL26L1, DRAP1, B3GAT3, TCF3, INSM1, CREB3L4, UBB, SEC61G, RPL6, FOXO3, NFIL3, ZNF570, ZIC3,
AGL, EIF4EBP1, ING4, PITX1, SMAD5, MRPS23, ZXDA, DRG1, EIF2B3, QRSL1, ZNF436, RPL38, ZNF415, ZGPAT, NPAS3, TGFB1I1, ZNF836, ZNF641, AJUBA, ZBTB20, EID2, MAPK12, CPSF7, ZNF536, COMMD8,
USP16, ZBTB35, ZNF397, PROX1, FOXM1, RFX2, HAS2, NEUROD1, PUF60, CTCF, HIC2, YLPM1, CC2D1B, VCP, NKX2-8, ZNF367, DEPDC1, ZNF200, ZNF155, DSE, POLR3C, SETD1A, KLF9, EIF2AK2, ZNF251,
RECQL, PAX3, HNRNPUL1, TBX10, E2F8, MXD3, ZNF358, ZFP90, CEBPG, BIRC2, ZNF221, ZNF627, RPL36A, NHLRC1, POU5F1, TBX15, USP21, SRSF1, EIF2B4, NCOR2, MRPS15, CSNK2A2, ZFAT, SOX10, ZNF34,
ARID4B, OSR1, ZNF334, TSHZ3, RPS27L, RMI2, ZNF470, ZNF708, ZNF484, DMRT3, ARGLU1, HIVEP2, NRF1, NCOA6, FARSB, TICRR, ZFY, RAD9B, PER3, MRPL20, LCAT, RPL35A, GYS2, ABLIM3, ENO1,
BCL6, SND1, IRX5, RYBP, RPL27A, ZNF611, TXN, AKT2, DNTTIP2, CHD9, RBL2, KDM2B, GTF2F1, ZNF800, IRF7, SRSF2, BHLHE41, ZNF772, ZNF227, SSX3, PRMT6, RPS28, PPP1R13L, MRPS18A, RPS25,
RBBP5, ARGFX, ZBTB42, ZBTB2, EPAS1, RPL13A, MIER1, EIF5A, CAMTA1, ZNF585A, ZSCAN31, CNOT9, ATXN3L, SPI1, TRIM27, RAD1, RUNX3, ZBTB1, FOS, ZNF20, PHB2, MRPL2, BMPR2, VSX1, NRIP2,
NSD1, ZNF713, PSPC1, PPM1A, ZBTB16, RPS4X, ZNF70, VPS72, TBL1XR1, FOXB2, ETS1, HSF4, SFPQ, NCOA4, TENT4A, COMMD5, ZNF558, RELB, KDM5C, PAX8, RPL19, KLF12, RPL10, BHLHE23, MRPL17,
FASLG, PBX4, RASL11A, DEDD, CHST9, ZNF615, SSX7, RCOR2, LHX2, ZNF124, FOXL1, ZNF665, HNF1B, HSF2BP, GCN1, GRHL1, ZNF541, KMT5C, MRPS16, MYCBP, UPF1, CHCHD3, ACTR5, EXTL1, ZNF284,
SLC30A9, MAD2L2, TAF1, MRPS18C, MED19, LRRFIP1, ING2, GBX2, ADNP2, ZNF354A, ZNF577, PRR13, HDAC7, ZNF668, ZSCAN2, TSC22D4, E2F5, ZNF445, FOXD2, POLI, MRPL42, NEDD4L, RNF14, NSD3, ZNF580,
L3MBTL1, ZNF573, EEF1G, BMAL2, CITED1, FOXD4L1, ZNF578, ZNF699, MRPS2, CDK1, EREG, ZNF256, PIAS1, ZNF778, CDK2, MRPL11, TARDBP, CEBPA, SMYD2, ZNF92, FHIT, ZNF121, ZNF33B, ZNF850, HMBOX1,
NACA, ZNF37A, UGP2, YY1, HMX3, ZHX1, PTGER3, HOXD10, GTF2IRD2B, MEIS1, ZNF143, CHRAC1, ZNF628, KDM4E, ZNF223, TCEAL2, POLR2H, ALG1, TUFM, BMAL1, ING3, ZNF169, ZNF785, SIN3B, CARM1,
RUVBL1, CIART, PREB, ZNF23, ZNF2, SLC25A33, ZCCHC12, MLXIP, ZNF331, SARS1, MCM9, BACH1, CNOT2, ERBB2, HOPX, MCM4, ZGLP1, POU3F3, CREBZF, FOXN2, CBX2, POLR2L, MBD3L4, ZFP2, MRPS18B,
SSRP1, ZNF808, SNF8, FOXA1, ARID1A, GATC, MXD4, ARHGAP22, PCGF1, FIZ1, B3GALT6, PHKG1, ORC2, HOXD4, POLL, POLR3G, MIER3, GABPB1, MRPL22, NELFE, GATA5, PRMT5, ZNF593, NRIP1, ZNF491,
CDT1, POLR1H, ZKSCAN7, EYA1, ZZZ3, DBP, ZSCAN9, EIF3D, SRY, HMX2, ELOB, EIF4G1, DUT, TCOF1, ETV7, LBX2, FHL2, PER2, ETV4, CHCHD1, ATXN3, SPIN1, MRPS35, DTX1, CDKN2D,
ZNF737, RFX5, TRNP1, NFKBIZ, POLD4, PSIP1, NFIC, ZNF479, HOXD8, DTL, ZNF816, ZNF232, SMARCC1, FOSB, RNASEK, BHLHE22, SOX8, POU1F1, ZNF320, ZNF274, ZNF786, SCAF1, GCNT1, ZNF599, ARX,
EIF4EBP2, BRDT, CDC6, WWTR1, HTATSF1, NCOA5, CRTC1, EXTL3, TFAP2C, CHD3, TCF25, CREBL2, NFRKB, INO80C, ZNF787, ZNF773, CCND1, RPL22, ERN2, CDYL, ZNF140, DARS1, POLD2, FOXG1, ZNF12,
GADD45GIP1, CHD1, ZBTB8B, TRAPPC2, SLTM, KMT2E, FOXP2, RB1CC1, CITED4, SMURF2, HIPK1, NMI, FOXD1, RBPJL, BRF1, ZNF697, NDST3, AHR, CHD4, EEF1A1, SRSF5, RPS4Y1, GTF3C6, MEN1, PGM5,
TEX12, PTGES3, PABPC4, ZNF488, MAPK11, ZBTB12, HIRA, ATF6B, PKN1, YARS2, TSPYL2, OVOL1, XYLT1, ZNF517, CSRNP1, NKX2-5, ERN1, RPS6, TREX1, ONECUT2, HMG20A, GMEB1, MRPL57, ZNF48, DCANP1,
ZNF446, ZNF81, ZNF799, EAF2, UPF3B, JUN, CRX, DHX38, ZIC1, PKN2, ANP32A, HNF1A, CRTC3, ZFP1, POLQ, RFX8, ZNF652, ZNF812P, LIN54, TERF2, MRPL19, PIAS3, BRWD1, TAF1A, AURKAIP1,
ACAD8, MRPL53, SSX5, SPCS1, TCEA3, MYSM1, ASCC1, CHD7, JARID2, POLR1G, PROX2, EIF3F, POLR2I, SALL3, TRIM37, SOHLH1, SRSF3, ZNF582, ZSCAN25, MRPL36, PHTF2, RPL14, HOXB8, ZNF394, ZNF676,
CEBPZ, CTNND1, ASCL3, TAF4, PHF12, HOXC4, ZNF721, ANG, MRPS17, HSF5, ZNF117, MRPL1, RCOR1, WRNIP1, ZNF391, PBX2, ZNF862, NAP1L1, SCAI, PBX1, TBXT, LMX1B, ZNF263, ZBTB11, PHF5A,
BCL11A, SIX1, HDAC8, FOXP3, MPHOSPH8, INO80B, TWIST2, JUND, DPY30, ZNF563, HOXB2, B3GNT6, AHRR, RNF111, TCEAL1, ZNF700, PHF2, SEC61B, ZNF189, PURB, FOXA2, ZNF7, POLR2A, CHEK1, ORC6,
EWSR1, ZNF443, ILF3, RBM15B, CDC73, MZF1, ZNF835, SNRPG, ATF7, HUS1, GTF2A1, UBP1, ZNF304, MMS19, ZNF614, MCRS1, FOXP4, ZNF292, CHAF1A, EIF4A2, MITF, MBD2, DHX36, AEBP2, ATXN7L3,
ZNF180, SMARCA1, PNRC2, ZNF726, SEPSECS, TBX3, ATF5, HOXB3, PSMC5, CIC, ARID5B, KMT2A, JMJD6, ZNF416, DPPA4, CHTOP, ZNF774, KANK2, KHDRBS3, POU2AF1, SLX4, CGGBP1, FOXN3, ATF7IP, MRPL43,
MRPS30, ZNF671, POLR2G, SRSF11, ZBTB17, FOXI1, IL33, ZEB2, CTBP1, SPHAR, GYG1, SNAPC2, ELF1, ZSCAN29, CTDP1, DNAJA3, MTRF1L, RMI1, ZNF329, ZNF562, ZNF638, MEOX2, NFYA, ZIK1, C5AR1,
ESR1, TERT, SIRT1, ZNF669, PAX4, ZSCAN4, ZSCAN20, ALX1, PRDM12, DYNLL1, PPP5C, ZNF276, RNMT, TAF11, MTIF2, GYS1, COL4A2, MRPL47, ZNF684, ZNF701, INSM2, TP63, ATR, PHLDA1, HES3,
ABTB1, HELT, MTERF3, PRDM10, XBP1, CNOT1, KDM4B, GTF2B, LBX1, TDG, POLN, ZSCAN32, ZNF26, ZMYND15, NCBP2, MEOX1, GUF1, PIAS2, ZNF497, ZBTB47, ZBTB26, HACE1, GTF2A2, EIF3H, PRMT7,
ELOF1, EIF2AK3, HDAC2, TAF7, HMX1, MED4, ECD, ZNF559, CSTF3, KDM3B, FOXC1, UNCX, ORC3, SOX13, MYF6, SPIC, HDAC11, ZFP30, ZBTB40, ZNF91, ZBTB21, ZNF280D, FOXL2, HOMEZ, ZBTB43,
MRPL34, ZNF687, CDC7, MYEF2, HMGN5, NCOA3, MRPS21, KAT6A, ASH1L, TNFAIP1, APEX1, EID1, FOXB1, ASXL3, ZBTB18, ELK1, ZNF350, ZNF33A, MRPL28, NUP62, YY2, ZNF711, MAMSTR, MESP1, BNC2,
DCAF1, NACC1, ASCL4, TBL1X, STAT4, EIF3B, RBMX, CHD6, EIF2S2, TRPS1, LSM11, MRPS11, EIF2B1, NOBOX, MOV10, MNDA, EDF1, PRDM16, EIF3A, ZNF502, ZNF286A, PARP15, SLIRP, COMMD7, MED16,
MAGEA1, SIX4, ZNF296, POLR1E, SUPT6H, TAF1C, ZKSCAN5, ZNF735, PTOV1, CPSF2, NCOA1, ZNF133, ETV1, RECQL5, SNRPF, CDC25A, OVOL3, NFKB1, ACTR8, MNT, MYBL2, BAZ2A, TBX20, MAF1, BRD3,
MED22, BHLHE40, ZNF775, EIF2S3, POLR2J, IKZF3, EBF1, CHST8, MGME1, NUP98, NEUROD2, POLK, RPL37A, RNF10, DMTF1, ZNF326, BRD2, SAFB, ZNF264, LHX5, SMARCD2, FUBP1, PA2G4, TAF9B, RREB1,
TRIB3, HESX1, UIMC1, ZNF782, SUPT3H, ABLIM2, FLII, PGM2, PBRM1, DBF4, DDX3X, XAB2, HOXC9, ELF2, HOXC12, ZSCAN5A, HIC1, SGF29, CHD5, ZNF462, KLF10, RMND1, SAP30, TAF6, ZFP28,
RPL30, ZNF22, HDGF, ZNF322, GCK, UTP4, UBTF, ZNF354B, TP53INP2, ZNF616, EZH1, FTSJ1, NFE2L2, IKZF1, ZNF148, GABPB2, ZBTB10, VGLL2, ZFP42, SSBP3, SRSF9, ZNF511, RPLP2, SERTAD3, TBX18,
ZNF569, APOA1, IKBKG, ZNF770, IKZF2, ZNF547, JDP2, ZNF540, ZNF600, TAF8, POLRMT, KLF4, GYG2, EFCAB6, CHD2, ZFP82, ZNF626, CCN2, ZNF442, MYNN, ZNF354C, ELL3, RPL11, CNOT3, LPIN2,
DRGX, MRPL27, ZNF283, EYA3, ZNF141, FOSL1, IRAK1BP1, CSRNP3, JAZF1, NANS, ZFP3, ZEB1, EBF4, CNOT12, ZNF213, ZNF501, NIFK, GAL3ST4, IRF5, POLG, ADNP, RBPMS, HOXB1, TBX4, MRE11,
BZW1, IARS2, CAVIN1, SSX1, IGF1, ARID3A, HOXA5, IL16, KDM7A, MRTFB, ZNF827, ZNF202, FIGLA, TFAP2B, MRPS10, ZNF662, GTF2IRD2, CNOT8, MCM10, RPN1, ZNF211, GTF2H1, SNAPC3, SSR4, B3GNT4,
HDAC4, KMT2B, SATB1, GTF2A1L, ZNF625, MYBL1, MCM2, SCMH1, FOXK1, MNX1, ZBTB33, ZNF473, NUPR1, ZBTB38, RPA3, FYRD1, MRPS14, RPS15, KIN, CTBP2, TFCP2L1, TIMELESS, GSX1, KHDRBS2, BAZ2B,
POLR2F, NKX3-1, PIAS4, ZNF17, RPL24, EGR3, POLR1C, CCDC88A, STAT1, POLR2K, RPL13, CREB1, TAF1B, HINFP, ZNF596, ZNF740, NDST1, RIPPLY3, NEUROD4, COMMD10, ASCL2, ZNF830, MGA, NFIB, COMMD9,
ZNF93, RPS20, CTNNB1, SOX6, POLA1, GTF3C5, POLR3K, RPLP1, SBNO2, ZNF285, ZNF549, FRYL, CDK7, CCNL2, RPS13, CNOT6, SRA1, RPL4, ZNF792, ZNF518B, RHOXF1, ATXN7, MLLT10, LMO4, PTTG1,
ZNF30, NFKBIB, NFATC2, HDGFL2, COMMD3, MRPL3, ZNF672, HDAC3, C1D, NFE4, BTG2, PAXBP1, RPS23, ZBTB39, TEF, GTF3C2, MEF2A, TNIP1, TAF4B, MAFG, ZNF408, MRPS27, INHA, ATF1, HIPK3,
ZNF300, SSR2, DTD1, CYTL1, NANOG, ZSCAN21, FOXI2, ZNF841, MCM3, ZNF551, SOX3, NDST4, TBX19, RRBP1, MIDEAS, PRDM4, NELFB, ZFP62, SMAD2, SRSF4, THAP1, ZNF451, NKX6-3, TAF1L, ZNF677,
LCORL, MAPK1, CNOT7, LEF1, ZNF681, MYT1, MCTS1, NFXL1, NEUROD6, ZNF205, IRF8, CBFA2T3, SUPT4H1, RPL28, ZBTB5, GRHL2, EIF4A1, PNN, HOXB7, MRPL13, SIRT7, DDI2, NPAT, MCM8, MRPL32,
RPL35, PPP1R8, THRA, FOXD4L3, LIG1, ZNF440, HSPA8, RFX6, AKNA, DR1, BNC1, MRPL55, FSTL3, MECP2, TRRAP, ORC4, ZNF623, ZNF605, DEAF1, GBE1, HAND2, ORC5, ZNF727, MNAT1, ZNF71,
NFKB2, RNGTT, LIMD1, PRKCB, ZSCAN22, SP3, ARID5A, RPL12, ADIRF, BARHL2, DPRX, ZNF607, SFMBT1, ZNF112, ZNF529, YAF2, ZNF688, HNRNPK, ERCC3, POLE4, THRSP, POU2F1, SOX2, KLF8, IKZF4,
SRP19, FOXF2, CCNK, ZNF438, NKX6-1, ZNF41, SECISBP2, ZHX2, USP22, RING1, HMGA2, ZBTB24, ZNF624, POU5F2, TSHZ1, FOXJ3, CITED2, GATA3, MSC, ZNF433, MED12L, IFI16, PCLAF, ZNF160, NEUROG2,
ZNF653, SUV39H2, ATRX, DVL2, FEZF2, RB1, GLCE, DDX21, B3GNT1, ZNF467, CSTF1, ZHX3, SRCAP, LTF, NKX2-2, PHF11, FLNA, SKOR2, PAX1, MYOD1, CBX4, ELOC, YBX2, RRAGC, TSHZ2,
XYLT2, TADA2A, HLX, ZBTB41, PHF8, ALKBH4, TERF1, PIR, PHTF1, RPL10L, ZBTB4, FOXP1, MESP2, FAM170A, COPS5, NEUROG1, SETSIP, ZNF114, BRCA1, MSL3, MRPS26, KANK1, MED9, PPP1R3C, TAF1D,
ICE1, RNASEH2A, ZNF384, NCOA7, SNRPE, ZNF512, ZNF618, WT1, TBPL1, ZNF248, BATF2, ZNF655, HOXA4, SPEN, ZNF333, ZNF709, ZNF175, AFF4, ZNF101, POLR1D, RPL10A, ZNF343, RFC5, GFI1, ZSCAN18,
SERTAD2, YY1AP1, EYA2, LIG3, MED11, PURA, ZNF516, MBD1, NCOA2, POLR2D, SOX17, MRPS34, ZNF324, TCEAL7, GFM1, ZBTB34, LMO2, USP9X, ZFP14, TCEANC2, CLP1, SETD1B, ZNF319, KHDRBS1, ZNF234,
DAP3, ZFP69, DUX1, FOXD4L6, LDB1, ZNF789, ZNF468, WARS1, MYCBP2, ZNF43, ZBTB49, USF2, CREBRF, HOXB13, EIF5AL1, ZBTB48, NFE2, PTRH1, TERF2IP, OLIG3, PHF20, KDM4A, ZNF883, SUPT16H, MORF4L2,
HOXC8, MRGBP, ZNF181, ZFP41, ETV3, RBMS1, CNBP, SPATA24, MRPS28, RPL7A, ZNF90, LMO3, KLF3, NPAS1, ZNF613, ZNF674, MRPS9, SPRTN, ZFHX3, NSD2, UTF1, ZNF667, SAP18, CDCA7, SRP14,
RPS16, PER1, GABPA, GCM2, PBX3, GATA6, TFPT, UHRF1, ZNF225, MRPL24, ZNF585B, FOXD4L4, SEC11A, TBX6, PABPC1, HEXIM1, RPN2, MED1, ASCC3, MIER2, KLF11, CDC45, ZNF670, RPS24, B3GNT2,
TOX2, ZNF76, EP300, VGLL3, GSX2, NFE2L3, RPAP1, NAB1, ZNF510, TLE2, ZNF513, RERE, ZNF490, UBA52, PRDM13, ZNF689, TAF5, ZKSCAN2, THAP11, RFC3, STAT5B, BBX, MED29, ASF1B, NOL8,
EIF3K, ZNF157, RPL8, ZBTB7A, SP100, PXYLP1, EXT2, TOPORS, IKZF5, FOXD4, ZKSCAN8, ZNF439, NUDT21, SALL4, DDX54, RPS10, MRPL58, PLAGL2, COPRS, EFL1, SNAPC5, EPC1, EEF1B2, ATOH8, SAP130,
ZNF229, B3GNT3, TXNIP, ACHE, SP6, PCGF3, ZNF337, RRP8, TRERF1, POT1, STAT5A, ZNF217, VPS36, NFATC4, POLR2E, MKX, SETDB1, GMEB2, POLR3D, POU4F1, POLR1B, ZBTB46, ARNT2, HOXC6, SRSF6,
TOP1MT, ZNF528, ERBB4, HELZ2, IRF4, WRN, GTF2E2, RAX2, ZNF716, ZNF534, ZNF703, TCEA1, UXT, NR2E3, PTMS, BTF3, MRPL49, HABP4, EEFSEC, BANP, ZNF136, ZNF556, ZNF311, HES1, IRF1,
TCF7, HES4, BAZ1B, KAT2A, MRPL14, ZNF646, CNOT10, POLR2B, GATA4, SCML1, KMT5A, CDKN2B, ZNF236, TP53INP1, ZNF25, ZNF219, HEYL, TRAM1, ELP5, CHURC1, FOXD4L5, BCAS3, TBX22, MDFIC, AR,
RCBTB1, FOXR2, ZFX, ZNF564, DACH2, ST18, TGS1, PARP14, CDK2AP1, ZNF550, ZNF571, LPIN1, ZNF69, PHB1, ARRB1, SAP25, POLD1, EGR4, RPL32, ZNF583, KDM4D, TAF5L, KLF15, DNA2, ZSCAN1,
IGF2BP3, CANT1, TXLNG, ELL2, PARP1, ASCL1, EIF5A2, ZNF224, ZNF235, CIRSR, RPS18, SMYD1, TAF12, ABCF1, ARID3C, EGFR, ZNF215, RPSA, ZNF318, ATXN1L, SMARCA2, PHF6, ZNF567, CSRNP2, TADA3,
TFAP4, PELP1, MRPL48, DMRT1, SUB1, TCFL5, TBX2, RPS7, IWS1, MRPL41, GPBP1L1, REPIN1, ZBTB25, XRCC5, ZNF846, UBE2D1, ZNF581, POLR3F, SOX5, HS3ST3B1, ZNF454, SRP68, ZNF282, SPDEF, ZNF736,
LPXN, KDM2A, CHEK2, GATAD2A, ZNF75D, SRF, MECOM, PTF1A, RPS15A, KMT2D, CPEB3, SOX11, HOXD13, KLF16, SNRPD3, MRPL37, BCLAF1, ZNF417, ZNF597, ZNF813, HIVEP1, ZNF521, EED, ZNF544, APOB,
NASP, EIF4H, ZNF878, ZNF664, KLF13, APBB1, POU5F1B, DKC1, ZNF423, ZNF142, HIP1, PERM1, TAF3, ZNF586, KDM3A, HIF3A, ACTL6A, ZNF404, BPTF, ZNF660, BCL11B, MYBBP1A, ZC3H8, ATOH7, DNTT,
CDC40, PTMA, CPSF1, HOXD3, BSX, RPL18A, RPL27, TCERG1, HCFC1, SALL1, ELOA3DP, SP9, MRPL52, ZNF80, RAD9A, GFI1B, ZNF382, L3MBTL3, ZNF98, C1QBP, APOE, SCML4, RPS6KB2, DMBX1, POLR1A,
ZNF250, SIRT2, UBC, HOXA13, RPRD1B, ZNF532, RPL23A, ZNF621, ZNF362, KAT5, PGM1, FOXH1, TAF2, BRD9, RPL39L, ZNF100, ZNF492, RPS27, GTF2I, ZBTB3, ZNF347, FOXR1, ERF, MLLT1, THAP7,
RPS27A, ZNF750, TRIM33, SELENOT, ZBTB22, GATB, RNF2, POLR1F, ZNF281, TNIP2, TCEAL8, POLG2, CCAR1, HOXA6, RPL22L1, JADE1, SMAD3, MSX2, BUD23, SOX12, PDF, PRDM8, RNASEH1, ZNF705A, FOXE3,
KLHL31, ZNF554, CUX1, MRPL50, GTF3C4, ZNF154, ZNF790, ZNF441, GLI3, RPL3L, SMARCB1, NRL, SRRT, ONECUT3, RPL18, CREB3L1, ZNF565, TAF13, BATF, ZFHX4, LARGE1, BCL3, TCF15, POU4F2, CBX3,
CRTC2, ZNF629, MED28, SPOCD1, SPCS3, MAFA, MRPS5, JUNB, CRY2, POU6F2, SRSF7, LHX8, PHOX2A, TRNAU1AP, UBE2D3, MED18, TTF1, ZBED6, MYPOP, RAD50, ZNF526, EGF, MTIF3, SOX7, SRPRB,
ZNF503, RPS19, NDN, CASZ1, NFAT5, DMAP1, TET1, TRIM29, PPP1R10, PRDM15, LZTS1, RBL1, LRIF1, ASXL2, PAX9, IRF9, NCOR1, MYF5, ZNF471, ZNF680, TFAM, BRD7, TAL2, SNAPC4, LMCD1,
ZFPM1, ZNF85, TGIF2LY, HINT1, POLB, ZNF777, RPS17, SOX4, SP4, ZNF530, SNAPC1, ING5, CBX6, FOXK2, MCM7, ETV5, ZBTB45, ZNF335, MXD1, MRPL15, CLSPN, TCF20, EMSY, POLR3GL, TFDP3,
CTCFL, CSGALNACT1, ZNF197, KEAP1, AEBP1, EIF5, ZNF420, MRPL39, LIF, CDX4, OTP, PLAG1, ZNF418, RPA1, TENM1, MCM6, SUV39H1, RPS29, ZNF763, TCF21, MBD3, TBX21, ZNF79, RPS9, ZIM3,
KLF1, PABPN1, TAL1, TLE1, CDK9, TLX2, COMMD2, TEFM, SP8, ZNF239, PHRF1, SIN3A, ZNF648, CCDC59, HSF1, CDCA7L, CDK8, EOMES, DSCC1, TRIM22, PGM2L1, PHF21A, ZNF222, SRP72, CAND2,
CHTF18, RBM39, COPS2, NELFA, CENPU, MTFMT, E2F6, PCGF5, ZNF480, ERCC6, XRCC6, RPL36AL, SSR3, PCGF2, ATMIN, FOXC2, REL, HOXD9, MRPS33, NKRF, ATN1, ZNF579, NDST2, PTH, NAA15,
TBL1Y, RNPS1, SAP30L, MRPS31, SMARCD3, HOXC13, MCIDAS, MAPK3, PHF10, NACC2, ZPR1, HOXA1, NLK, MCMBP, ZNF696, BTK, RELA, ZNF3, SMARCC2, LIN9, SOX15, PLAGL1, ZNF83, KDM1B, RPS11,
RPL21, HEXIM2, TFE3, SCYL1, BCOR, CARF, SLC2A4RG, ZNF679, ATRIP, TGIF2LX, EGR1, TLE5, ELF3, ZNF184, ZNF28, SP110, ZSCAN10, HDAC10, HOXD11, CHD8, IRX3, NEUROG3, PHF3, ZNF35, NCBP1,
MRRF, NPM3, ELOA3BP, ZNF705D, SYCP1, RPL3, STRA8, HARS2, COMMD4, ZFP69B, MEAF6, DNAJC2, ZNF805, NKAP, HBS1L, ESX1, MYOCD, SOX1, DNTTIP1, TRIP13, E2F1, RBM3, TWNK, DEK, OVOL2,
GFM2, CRY1, CREB3L3, NONO, RCOR3, DDX17, NHLH2, ZFPM2, CCNC, TFCP2, ZNF461, ZNF771, SMARCA4, BRPF1, ZNF432, ZNF639, ZFP64, PCF11, SIM2, LEO1, L3MBTL4, ZNF619, TCF7L2, WASL, EIF2B2,
POLR3A, MAP2K6, ZNF44, ZNF575, ZNF780B, DMRTC2, PAPOLA, AFF3, ALX3, FUBP3, ZNF514, RRM2, ZSCAN23, SERPINE1, ARNT, LHX1, ARID2, PCGF6, ZNF546, DMRTA1, RFX1, RPL36, ZNF555, KAT2B, SRP9,
RFC2, BARX2, HES6, MRPL44, ZNF527, NFYC, ID1, ZNF865, CBFB, PPARGC1B, PML, GINS3, ZNF407, SAP30BP, IRF2BP2, ZNF253, BMPR1A, ZNF658, NKX3-2, NKX2-6, HIVEP3, CDC25C, VOPP1, TOX3, NFX1,
MAP3K7, TK2, MRPL21, CTNND2, ZBTB7B, ZNF302, DIDO1, HELLS, FOXJ1, ZNF705G, EIF3E, SAFB2, MRPL10, IRF2, ARHGAP35, ZNF568, CINP, PSTK, HOXA9, RPS3A, ZNF460, ZNF845, SOX30, MRPL40, ARID3B,
ELK3, TRIP4, DMRTB1, WDR5, GZF1, ATF7IP2, ZNF425, IFT57, STAT3, KGD4, RPS2, HDAC1, USF1, ZNF793, MAPK13, U2AF2, TXK, ZKSCAN4, RRM2B, ZNF552, TLE3, FAM111A, ISX, HAS3, ZNF396,
SP7, HEY2, POU2F2, PKNOX1, CRCP, EID2B, NR3C1, ZNF469, CYLD, GCM1, SCAND1, KAT6B, PDPK1, GTF2H4, ZNF749, NOC2L, VIPAS39, POU2F3, ZIC2, ZBTB37, ORC1, BMPR1B, BRD8, ZNF75A, KDM1A,
MRPL4, KMT5B, MACC1, CHMP1A, ZNF707, TFEB, HOXC11, UBE2L3, BARX1, GATAD2B, TFAP2D, ZNF710, ZNF280A, MBD3L3, MBD3L1, LIN52, SPATA22, EIF3C, TCF19, SUDS3, HMG20B, ZNF431, RRM1, DAPK3, RUNX1T1,
RFX3, E2F4, ATF3, EGR2, MLLT3, PHOX2B, ZNF776, ASCC2, RPL29, SNAI3, PHF19, MEF2D, NOCT, NT5M, ZNF134, ZKSCAN1, SREBF2, HBP1, PPP1R1B, RPS21, ZNF430, VSX2, ZNF561, MLF1, MRPS24,
ZNF398, ZNF572, DDIT3, ZNF10, ATXN1, EIF4E, ZKSCAN3, POLR2C, CREB3L2, MIXL1, MAPK14, ZNF317, ATAD2, ZNF135, METTL17, MLXIPL, ZNF385A, ZNF844, KLF5, HOXB9, YEATS4, HELB, RRN3, ZNF821, HOXC5,
ZBTB6, GTF3C1, ZNF675, KLF17, BHLHA9, ZNF791, RPS5, DVL1, HIF1AN, TK1, ZNF268, SARNP, GOLPH3, RPL5, RPL26, NOL11, PRDM9, SFSWAP, TCEAL3, ZNF254, MYRF, SMAD4, ZNF500, ARID1B, OLIG2,
SUPT5H, ETV2, ZNF16, CEBPD, GLI2, ZNF829, ZFP37, ZNF383, RFX4, SP2, PAX6, RPA2, ELK4, MCMDC2, HDAC5, MED20, NPAS4, FEV, ZNF683, AKIRIN2, RUVBL2, AGO2, RARS2, PHF1, MED21,
TRIM24, MTA1, ZNF576, CC2D1A, LHX4, EXT1, SMAD6, ZNF366, ZNF730, DDN, FOXO1, ONECUT1, SOX14, MAFF, HOXA10, ZNF493, HMGA1, ZNF766, BRMS1, HDAC6, POLD3, EEF1A2, SAMD4B, TFB2M, PNKP,
RFC1, ELF4, SERTAD1, TWIST1, ZNF287, ZNF214, MEIS2, RFXANK, ZNF765, HLF, PRDM6, CREB3, ZNF875, BDP1, CUX2, ALX4, ZNF644, CDC5L, HOXA7, THOC1, ZXDB, BCL9L, GTF3C3, RPS8, MRPL33,
SF1, GAL3ST3, FAM120B, DAXX, MTF1, MLX, ZNF395, EYA4, GBX1, ZNF784, ALAS2, TRIP6, TENT4B, MAX, ZNF781, TAF10, SPCS2, ZNF566, TCF12, NKX2-3, ZNF208, RIOX1, POLR3B, TRIP11, HOXB6,
NFATC3, ZNF507, ZNF548, YBX3, MRPL18, EXTL2, RUNX1, TP53, TFAP2E, CAMTA2, COMMD6, RLIM, IRF3, ZNF584, RPAIN, CNOT6L, ZNF132, ZNF483, ZNF419, AKT1, TSC22D1, ZNF165, PRKN, MAF, VPS25,
CLOCK, LCOR, MYC, ZNF506, TRAF7, ZNF512B, RPL9, PCBD1, CALCOCO1, ID3, DUXA, HOXB5, VGLL4, ZNF560, BATF3, ZNF57, SNAI2, PITX2, REST, BCORL1, RTRAF, URI1, MRPL54, ZNF729, MRTFA,
PWP1, ZNF837, NOTO, CENPF, MBTD1, MCM5, DENND4A, ZNF860, PADI4, SEC11C, MXI1, ARRB2, POLA2, HEY1, RPA4, ZNF174, ZMYM2, HOXC10, SP1, ZNF230, ZBTB14, NKX2-1, ZNF449, HOXA3, ZNF606,
ZNF426, ZNF496, PRKAA1, ZNF414, RNF4, EIF1AX, HLTF, TP53BP1, HNRNPD, DHPS, DDX5, DPF2, CIDEA, TCEAL5, ZNF620, NHLH1, GLIS2, TFEC, LHX3, ZNF280C, PPIA, EEF1D, NR4A2, PRDM14, RPS4Y2,
ZNF74, TBR1, ZNF764, MAGOH, ZNF280B, MRPS12, SKIC8, KDM5B, DEDD2, SOX18, ZSCAN16, SCX, ATF6, ZNF592, CIITA, ESF1, MRPS6, ZNF107, CREM, ZNF891, HAND1, YBX1, SETD3, MRPL9, CDX2,
LOXL2, CCDC85B, MTPAP, ZFHX2, SREBF1, ZNF630, PEG3, TTLL5, IRF2BP1, TMEM18, POU3F1, GATA2, ZNF610, ZNF8, HARS1, NFIX, PCNA, CSGALNACT2, DIO2, FAAP20, IGHMBP2, ZNF182, ZNF587, ZNF32, SCRT2,
CTR9, TARS1, CSTF2, TFDP2, SPIB, CBX7, ASXL1, ZNF226, NR1D1, RPS14, SCML2, ATP1B4, GSPT2, CIDEC, ZNF19, MRPL38, POU3F4, EDRF1, KDM4C, TMF1, TFDP1, ZNF444, SP5, HOXD12, RECQL4,
RLF, GRHL3, AIRE, GTF2F2, TFAP2A, LMX1A, ZNF99, POU3F2, ZNF410, CIPC, REV3L, TCF7L1, NFIA, VEZF1, PAX2, ZNF275, MAMLD1, GCFC2, PDX1, FOXJ2, FOXN4, FGFR1, RPL15, NELFCD, ZNF84,
ZNF682, DUX4L4, HOXB4, FLI1, ETV3L, ZNF879, MTERF2, SET, ZNF524, ERCC2, NAB2, GATA1, ATF2, ZNF233, LIG4, SRRM1, GLIS1, INO80E, MED13L, ZNF341, PQBP1, HIPK2, GPBP1, ZNF732, CHAF1B,
MRPS22, BRD4, PPRC1, ARID4A, ZNF594, MRPL12, ICE2, MRPS7, CSNK2A1, CAVIN4, ZNF429, EPO, ZNF273, SOX21, RPL34

Link: http://amigo.geneontology.org/amigo/term/GO:0034645
